Organism: Candida tropicalis MYA-3404
Source: Gene Ontology annotations
Aspect: biological process
Evidence codes: IEA electronic annotation

Genes annotated directly (2):
- LSP1 (lipid-binding protein): acts upstream of or within, IEA
- PIL1 (lipid-binding protein): acts upstream of or within, IEA

GO term: eisosome assembly
The aggregation, arrangement and bonding together of a set of components to form an eisosome, a cell part that is composed of the eisosome membrane and eisosome filaments. The eisosome membrane, also called the MCC domain, is a furrow-like plasma membrane sub-domain with associated integral transmembrane proteins. The eisosome filaments form a scaffolding lattice on the cytoplasmic face of the membrane.
Identifier: GO:0070941
Parent terms: is a cellular component assembly
